Relations of Homo sapiens GNA14 in MSigDB transcription factor motif sets, through Pathway Commons

GNA14 has its expression controlled by POU2F1; TCF3; ZEB1.